Organism: Arabidopsis thaliana
Source: Gene Ontology annotations
Aspect: biological process
Evidence codes: IBA biological aspect of ancestor; IMP mutant phenotype

Genes annotated directly (1):
- SPL (sporocyteless (SPL)): acts upstream of or within, IMP PMID:10465788 | involved in, IBA

Further genes annotated to more specific terms (4):
- AGO9 (Argonaute family protein)
- ARP6 (actin-related protein 6)
- ER
- SDG2 (SET domain protein 2)

GO term: sporocyte differentiation
The process in which a relatively unspecialized floral cell acquires the specialized features of a sporocyte. Sporocytes are the haploid spores of angiosperms. Once formed, they undergo meiotic divisions to form microspores and megaspores.
Identifier: GO:0048533
Parent terms: is a cell differentiation
Child terms with annotated genes: megasporocyte differentiation (4)
